Organism: Danio rerio
Source: Alliance of Genome Resources curated wild-type expression
Aspect: zebrafish anatomy

Genes expressed here (2):
- dct (dopachrome tautomerase): (Hatching:Long-pec, RNA in situ) PMID:18417109
- kcnj13 (potassium inwardly rectifying channel subfamily J member 13): (Hatching:Long-pec, RNA in situ) PMID:34558132

Further genes annotated to more specific terms (2):
- kita (KIT proto-oncogene, receptor tyrosine kinase a)
- lypc (ly6 domain containing, pigment cell)

Structure: melanophore stripe
Surface structure composed of an array of melanophores arranged in a stripe.  Stripes are oriented from rostral to caudal.
Identifier: ZFA:0001463
Synonyms: melanophore stripes
Parent terms: is a surface structure; part of integument
Child terms with annotated genes: larval melanophore stripe (2)
